GO term: cornea development in camera-type eye
Species: Rattus norvegicus
Database: Gene Ontology annotations
Description: The progression of the cornea over time, from its formation to the mature structure. The cornea is the transparent structure that covers the anterior of the eye.
Identifier: GO:0061303
Parent terms: is a animal gross anatomical part developmental process; part of camera-type eye development
Child terms with annotated genes: avascular cornea development in camera-type eye (1)
Aspect: biological process
Evidence codes: IEA electronic annotation; ISO sequence orthology; ISS sequence or structural similarity

Genes annotated directly (5):
- Prickle1 (prickle planar cell polarity protein 1): involved in, ISO
- Foxe3 (forkhead box E3): involved in, IEA; ISO; ISS PMID:17064680
- Krt12 (keratin 12): acts upstream of or within, ISO | involved in, ISS; ISO
- Pax6 (paired box 6): involved in, ISO
- Sox11 (SRY-box transcription factor 11): involved in, ISS; IEA; ISO

Genes annotated directly: acts upstream of or within, ISO (5):
Tfap2a Limk2 Adamts9 Kera Twist2

Further genes annotated to more specific terms (1):
- Angptl7 (angiopoietin like 7)
